membrane coat
Candida tropicalis MYA-3404, Gene Ontology annotations

Any of several different proteinaceous coats that can associate with membranes. Membrane coats include those formed by clathrin plus an adaptor complex, the COPI and COPII complexes, and possibly others. They are found associated with membranes on many vesicles as well as other membrane features such as pits and perhaps tubules.

Identifier: GO:0030117
Parent terms: is a membrane protein complex; part of cytoplasm; part of coated membrane
Child terms with annotated genes: clathrin coat (11); AP-type membrane coat adaptor complex (9); vesicle coat (12)
Aspect: cellular component
Evidence codes: IEA electronic annotation

Genes annotated directly: part of, IEA (12):
- APL2 (Apl2p)
- APL4 (Apl4p)
- APS3 (Aps3p)
- CTRG_00479 (uncharacterized protein)
- CTRG_02141 (coatomer subunit alpha)
- CTRG_02439 (uncharacterized protein)
- CTRG_03467 (uncharacterized protein)
- CTRG_03680 (uncharacterized protein)
- CTRG_04169 (uncharacterized protein)
- SEC21 (coatomer subunit gamma)
- SEC26 (coatomer subunit beta)
- SEC27 (coatomer subunit beta')

Further genes annotated to more specific terms (16):
- APM1 (Apm1p)
- APM4 (Apm4p)
- CHC1 (clathrin heavy chain)
- CLC1 (Clc1p)
- CTRG_00088 (uncharacterized protein)
- CTRG_01120 (uncharacterized protein)
- CTRG_01189 (uncharacterized protein)
- CTRG_02389 (uncharacterized protein)
- CTRG_02997 (uncharacterized protein)
- CTRG_05081 (uncharacterized protein)
- CTRG_05082 (uncharacterized protein)
- CTRG_05230 (coatomer subunit epsilon)
- GGA2 (phosphatidylinositol 4-phosphate-binding protein)
- RET2 (coatomer subunit delta)
- SEC23 (GTPase-activating protein)
- SEC24 (COPII subunit)
